rest of cranial mesonephric tubule of female
Mus musculus, Alliance of Genome Resources curated wild-type expression

Identifier: EMAPA:30550
Parent terms: is a rest of cranial mesonephric tubule; part of cranial mesonephric tubule of female
Aspect: anatomical structure

Genes expressed here (3):
- Slc27a2 (solute carrier family 27 (fatty acid transporter), member 2): (TS21, RNA in situ)
- Tgm5 (transglutaminase 5): (TS21, RNA in situ)
- Cthrc1 (collagen triple helix repeat containing 1): (TS20, RNA in situ)
